phenol-containing compound metabolic process
Macaca mulatta, Gene Ontology annotations

The chemical reactions and pathways involving a phenol, any compound containing one or more hydroxyl groups directly attached to an aromatic carbon ring.

Identifier: GO:0018958
Synonyms: carbolic acid metabolic process; carbolic acid metabolism; hydroxybenzene metabolic process; hydroxybenzene metabolism; phenol-containing compound metabolism
Parent terms: is a metabolic process
Child terms with annotated genes: melanin metabolic process (9); catechol-containing compound metabolic process (15); phenol-containing compound catabolic process (8); thyroid hormone metabolic process (14); serotonin metabolic process (8); phenol-containing compound biosynthetic process (19)
Aspect: biological process
Evidence codes: IEA electronic annotation

Genes annotated directly (1):
- SULT1B1 (sulfotransferase family 1B member 1): involved in, IEA

Further genes annotated to more specific terms (42):
- A0A1I7Q488
- ALDH9A1 (aldehyde dehydrogenase 9 family member A1)
- ASIP (agouti signaling protein)
- COMT (catechol-O-methyltransferase)
- CPQ (carboxypeptidase Q)
- CRYM (crystallin mu)
- CTSB (cathepsin B)
- CTSK (cathepsin K)
- DAO (D-amino acid oxidase)
- DBH (dopamine beta-hydroxylase)
- DCT (dopachrome tautomerase)
- DDC (dopa decarboxylase)
- DIO1 (iodothyronine deiodinase 1)
- DUOX1 (dual oxidase 1)
- DUOX2 (dual oxidase 2)
- EDNRA (endothelin receptor type A)
- FAH (fumarylacetoacetate hydrolase)
- GCH1 (GTP cyclohydrolase 1)
- HTR1A (5-hydroxytryptamine receptor 1A)
- INSM1 (INSM transcriptional repressor 1)
- IYD (iodotyrosine deiodinase)
- LRTOMT (leucine rich transmembrane and O-methyltransferase domain containing)
- MAOA (monoamine oxidase A)
- MAOB (monoamine oxidase B)
- MC1R (melanocortin 1 receptor)
- OCA2 (OCA2 melanosomal transmembrane protein)
- PNMT (phenylethanolamine N-methyltransferase)
- RNF180 (ring finger protein 180)
- SLC1A1 (solute carrier family 1 member 1)
- SLC26A7 (solute carrier family 26 member 7)
- SLC45A2 (solute carrier family 45 member 2)
- SLC5A5 (solute carrier family 5 member 5)
- SULT2A1 (sulfotransferase family 2A member 1)
- TG (thyroglobulin)
- TGFB2 (transforming growth factor beta 2)
- TH (tyrosine hydroxylase)
- TPH1 (tryptophan hydroxylase 1)
- TPH2 (tryptophan hydroxylase 2)
- TPO (thyroid peroxidase)
- TRPC1 (transient receptor potential cation channel subfamily C member 1)
- TYR (tyrosinase)
- TYRP1 (tyrosinase related protein 1)
